Organism: Homo sapiens
Source: Human Protein Atlas (part 3 of 3)

Genes, continued:
- CMTR1: (cell type enhanced, 20802795.4 Intensity)
- VGLL4: (group enriched, 4530124.8 Intensity)
- KIF4B: (cell type enriched, 64200.3 Intensity)
- DSE: (cell type enriched, 556540.3 Intensity)
- CENPP: (group enriched, 212298.5 Intensity)
- MED31: (cell type enriched, 288523.6 Intensity)
- SMARCD1: (cell type enhanced, 4793019.1 Intensity)
- FST: (group enriched, 1525679.3 Intensity)
- XRCC3: (group enriched, 27420.8 Intensity)
- PLK1: (group enriched, 259730.1 Intensity)
- POGZ: (cell type enhanced, 7157199.1 Intensity)
- CMIP: (group enriched, 3876538.3 Intensity)
- POLR2D: (cell type enhanced, 1188940.7 Intensity)
- ZNF516: (group enriched, 78929.0 Intensity)
- ZCCHC3: (cell type enriched, 914596.9 Intensity)
- ZNF595: (cell type enriched, 578686.7 Intensity)
- PDZRN4: (cell type enriched, 453691.4 Intensity)
- MED12 (mediator complex subunit 12): (cell type enhanced, 3113787.5 Intensity)
- RBMX2: (cell type enhanced, 1303850.1 Intensity)
- WDHD1: (cell type enhanced, 2560452.7 Intensity)
- HMGCR: (cell type enhanced, 1510751.2 Intensity)
- TCF3: (group enriched, 715034.1 Intensity)
- ANKRD12: (cell type enhanced, 444456.5 Intensity)
- H1-1: (group enriched, 30223107.5 Intensity)
- POGLUT2: (cell type enhanced, 4712092.2 Intensity)
- ZSWIM5: (cell type enriched, 128905.4 Intensity)
- RAD51C: (cell type enhanced, 107489.7 Intensity)
- C12orf43: (cell type enhanced, 1555754.2 Intensity)
- ATRNL1: (group enriched, 793400.2 Intensity)
- ZNF653: (group enriched, 15207.2 Intensity)
- RB1: (cell type enhanced, 2706764.2 Intensity)
- PKHD1L1: (group enriched, 12578778.0 Intensity)
- RASL10B: (cell type enriched, 743539.9 Intensity)
- RWDD2B: (group enriched, 651275.5 Intensity)
- ZPR1: (cell type enhanced, 3169488.9 Intensity)
- CDCA3: (cell type enriched, 17068.1 Intensity)
- ZNF292: (cell type enhanced, 594096.9 Intensity)
- GREB1: (cell type enriched, 14949605.4 Intensity)
- POLDIP3: (cell type enhanced, 12035934.3 Intensity)
- CHAC2: (group enriched, 1287863.0 Intensity)
- CORO2A: (cell type enhanced, 3222675.7 Intensity)
- NHP2: (cell type enhanced, 11122885.8 Intensity)
- IGF1R: (cell type enhanced, 792421.3 Intensity)
- REPIN1 (replication initiator 1): (cell type enriched, 1549212.5 Intensity)
- PDE8A: (cell type enhanced, 621264.8 Intensity)
- ZCCHC10: (group enriched, 116883.7 Intensity)
- PKNOX1: (group enriched, 763448.0 Intensity)
- NANP: (group enriched, 442339.3 Intensity)
- RNASEH2A: (cell type enhanced, 9002953.9 Intensity)
- SMARCA4: (cell type enhanced, 18239547.3 Intensity)
- OGFOD1: (cell type enhanced, 682745.9 Intensity)
- GAB2: (cell type enhanced, 2498039.2 Intensity)
- TDP2: (cell type enhanced, 1314371.8 Intensity)
- SNIP1: (cell type enhanced, 531237.5 Intensity)
- ZNF3: (cell type enriched, 295479.5 Intensity)
- FAM133B: (cell type enriched, 892246.4 Intensity)
- RRM2: (group enriched, 3701155.7 Intensity)
- SMAD3: (cell type enhanced, 21305037.4 Intensity)
- GTSE1: (cell type enriched, 15776.9 Intensity)
- MASTL: (cell type enriched, 124446.8 Intensity)
- ADNP2: (cell type enriched, 72244.6 Intensity)
- POLK: (group enriched, 302665.0 Intensity)
- KIF11: (cell type enriched, 12796913.2 Intensity)
- RSRP1 (arginine and serine rich protein 1): (cell type enriched, 165613.7 Intensity)
- NPHP3: (group enriched, 130018.9 Intensity)
- GSDMA: (group enriched, 7955690.1 Intensity)
- FASTK (Fas activated serine/threonine kinase): (group enriched, 2007.4 Intensity)
- EYA3 (EYA transcriptional coactivator and phosphatase 3): (group enriched, 5490978.4 Intensity)
- RPP38: (cell type enhanced, 4216160.8 Intensity)
- PIGA: (cell type enriched, 58238.0 Intensity)
- MLLT6: (cell type enhanced, 66654.2 Intensity)
- HDIP1: (group enriched, 70219.5 Intensity)
- ZNF628: (cell type enriched, 9052.1 Intensity)
- ZBTB41: (cell type enriched, 86385.5 Intensity)
- LRP5: (cell type enhanced, 1283366.1 Intensity)
- TRERF1 (transcriptional regulating factor 1): (group enriched, 285762.4 Intensity)
- ECT2: (cell type enriched, 187755.0 Intensity)
- CACHD1: (cell type enhanced, 2650391.1 Intensity)
- F11: (cell type enhanced, 3253520.4 Intensity)
- INCENP: (cell type enriched, 547780.5 Intensity)
- NKPD1: (group enriched, 21854.6 Intensity)
- ADAT1: (group enriched, 1051543.4 Intensity)
- ESCO2: (cell type enriched, 833071.3 Intensity)
- PPP1R26: (cell type enriched, 138999.1 Intensity)
- GTF2A1: (cell type enhanced, 248500.5 Intensity)
- ZNF644: (group enriched, 423001.2 Intensity)
- PRRT1: (group enriched, 1076060.0 Intensity)
- ZNF184: (cell type enriched, 193369.5 Intensity)
- TTC33: (cell type enhanced, 1433369.2 Intensity)
- ARRB2: (cell type enhanced, 6904091.3 Intensity)
- ZWILCH: (group enriched, 183250.8 Intensity)
- MORF4L2: (cell type enhanced, 2613442.0 Intensity)
- ZNF618: (group enriched, 429487.6 Intensity)
- VASH1: (cell type enriched, 2417999.4 Intensity)
- UTP14C (UTP14C small subunit processome component): (cell type enriched, 98469.0 Intensity)
- ZNF219: (group enriched, 317198.8 Intensity)
- MED11: (group enriched, 167778.9 Intensity)
- PEDS1: (cell type enhanced, 163167.6 Intensity)
- ARNT2: (cell type enriched, 6404983.7 Intensity)
- OBI1: (group enriched, 548257.3 Intensity)
- INTS6L: (cell type enhanced, 211411.0 Intensity)
- POLR3K (RNA polymerase III subunit K): (group enriched, 3183.5 Intensity)
- RMI1: (group enriched, 370448.6 Intensity)
- TSHZ2 (teashirt zinc finger homeobox 2): (group enriched, 20820.7 Intensity)
- ZNF664: (cell type enriched, 113719.5 Intensity)
- TARBP2: (cell type enhanced, 637243.3 Intensity)
- ELF4: (cell type enriched, 553370.1 Intensity)
- CCNT1: (group enriched, 243379.6 Intensity)
- ZNF317: (cell type enriched, 14286.8 Intensity)
- TMPO: (cell type enhanced, 270345037.5 Intensity)
- DSCC1: (group enriched, 358422.1 Intensity)
- RCOR2 (REST corepressor 2): (cell type enriched, 2508675.6 Intensity)
- REEP3: (cell type enhanced, 2435936.2 Intensity)
- MOV10: (cell type enhanced, 51000815.6 Intensity)
- ATF7: (group enriched, 263003.7 Intensity)
- BUB1: (cell type enriched, 3924661.8 Intensity)
- MED26: (cell type enhanced, 444694.1 Intensity)
- CCDC69: (cell type enhanced, 1870499.1 Intensity)
- IRF2BP2: (cell type enhanced, 6570790.3 Intensity)
- KIF14 (kinesin family member 14): (group enriched, 59750.4 Intensity)
- RIOK1: (cell type enhanced, 365099.7 Intensity)
- TIMELESS: (group enriched, 2683997.0 Intensity)
- ZSWIM3: (cell type enriched, 103426.2 Intensity)
- NDN: (cell type enhanced, 1272934.9 Intensity)
- NAA30: (group enriched, 2367946.8 Intensity)
- KIFC1: (cell type enhanced, 1182780.1 Intensity)
- RIC1: (group enriched, 976257.6 Intensity)
- CDC20: (cell type enriched, 174394.7 Intensity)
- ZNF709: (cell type enriched, 71767.5 Intensity)
- GPX8: (cell type enhanced, 1409872.9 Intensity)
- SPC24: (group enriched, 4122857.6 Intensity)
- DDX20: (cell type enhanced, 7184519.5 Intensity)
- ATXN7L2: (cell type enriched, 29073.7 Intensity)
- DNA2: (cell type enriched, 6531.1 Intensity)
- MAGED4B: (cell type enhanced, 2514935.7 Intensity)
- RWDD3: (cell type enriched, 1359.8 Intensity)
- BRCA2: (cell type enriched, 230531.3 Intensity)
- ASH2L: (cell type enhanced, 8479397.9 Intensity)
- UTP6 (UTP6 small subunit processome component): (cell type enhanced, 520405.7 Intensity)
- PCED1B: (group enriched, 355150.3 Intensity)
- KNSTRN: (cell type enriched, 150059.2 Intensity)
- DPH7 (diphthamide biosynthesis 7): (cell type enriched, 186538.5 Intensity)
- C5orf24: (cell type enriched, 1520124.8 Intensity)
- DUSP16: (group enriched, 1684015.3 Intensity)
- TSPYL4: (cell type enhanced, 477329.4 Intensity)
- ZNF813: (cell type enriched, 9605.5 Intensity)
- SS18: (cell type enhanced, 1970605.2 Intensity)
- NEK3: (cell type enhanced, 192344.9 Intensity)
- TEX10: (group enriched, 12820328.9 Intensity)
- ZFP37: (group enriched, 22755.0 Intensity)
- AURKB: (cell type enriched, 685835.5 Intensity)
- ETNK1 (ethanolamine kinase 1): (group enriched, 60050.8 Intensity)
- CNPY4: (cell type enhanced, 8333265.1 Intensity)
- CENPA: (cell type enhanced, 916849.0 Intensity)
- WDR62: (cell type enriched, 43851.2 Intensity)
- CDH3: (group enriched, 6082700.5 Intensity)
- ING5: (group enriched, 283674.3 Intensity)
- APOBEC3B: (group enriched, 92829.7 Intensity)
- UBE2T (ubiquitin conjugating enzyme E2 T): (cell type enriched, 1616267.8 Intensity)
- TRAM2: (group enriched, 547323.1 Intensity)
- NCAPD2: (group enriched, 2238578.8 Intensity)
- TACC3 (transforming acidic coiled-coil containing protein 3): (group enriched, 1134507.0 Intensity)
- ATAD2B: (cell type enhanced, 2091647.8 Intensity)
- ZNF518B: (group enriched, 42946.8 Intensity)
- TOP2A: (cell type enhanced, 21644459.4 Intensity)
- KBTBD7: (group enriched, 415662.8 Intensity)
- CDKN2C: (cell type enhanced, 467229.5 Intensity)
- UMODL1: (cell type enriched, 8892.9 Intensity)
- AIRIM: (cell type enriched, 122756.1 Intensity)
- SCNM1: (group enriched, 151852.1 Intensity)
- ZMYM4: (cell type enhanced, 2070906.3 Intensity)
- TFDP2: (group enriched, 42966.0 Intensity)
- JMJD4: (cell type enhanced, 74727.3 Intensity)
- SMARCA1: (cell type enriched, 42734185.9 Intensity)
- CCDC102B: (cell type enriched, 595155.3 Intensity)
- SPON1: (cell type enhanced, 31779302.0 Intensity)
- SEMA4C: (cell type enhanced, 509876.5 Intensity)
- FOXJ2: (group enriched, 12983.0 Intensity)
- MBTPS1: (group enriched, 439808.9 Intensity)
- SLC7A5: (group enriched, 5211110.4 Intensity)
- GSTA4 (glutathione S-transferase alpha 4): (group enriched, 6772104.2 Intensity)
- POLR3C (RNA polymerase III subunit C): (cell type enhanced, 2253018.1 Intensity)
- AASDH: (cell type enhanced, 15411.5 Intensity)
- YBEY: (group enriched, 35735.6 Intensity)
- SEC14L1: (cell type enhanced, 7306006.8 Intensity)
- NDOR1: (group enriched, 103570.3 Intensity)
- BDP1: (cell type enriched, 9249.4 Intensity)
- CMTM8: (group enriched, 232065.0 Intensity)
- NTHL1 (nth like DNA glycosylase 1): (cell type enhanced, 646225.3 Intensity)
- MAMLD1: (group enriched, 146339.2 Intensity)
- NUP210: (cell type enhanced, 130469487.0 Intensity)
- NKAPD1: (cell type enriched, 56583.8 Intensity)
- REEP6: (cell type enhanced, 66783918.4 Intensity)
- EHMT1: (cell type enhanced, 1478507.1 Intensity)
- RIMS1: (cell type enhanced, 25630206.2 Intensity)
- PLEKHG2 (pleckstrin homology and RhoGEF domain containing G2): (cell type enhanced, 169891.6 Intensity)
- RFC1: (cell type enhanced, 4062357.0 Intensity)
- ID4: (cell type enriched, 7194.8 Intensity)
- SMC2: (group enriched, 22049846.1 Intensity)
- GINS3: (cell type enriched, 3265907.2 Intensity)
- RBM28: (cell type enhanced, 10925566.1 Intensity)
- TADA1 (transcriptional adaptor 1): (cell type enhanced, 605603.9 Intensity)
- ATAD2: (group enriched, 3413761.3 Intensity)
- ORC3: (cell type enhanced, 2695874.6 Intensity)
- CCNL2: (cell type enhanced, 445457.3 Intensity)
- TUBA1B (tubulin alpha 1b): (group enriched, 259884609.3 Intensity)
- WIZ: (cell type enhanced, 4609704.6 Intensity)
- SMC4: (group enriched, 17913139.5 Intensity)
- SIRT1: (cell type enhanced, 2551230.4 Intensity)
- SIAH1: (cell type enriched, 2090.0 Intensity)
- MRGBP: (cell type enriched, 282380.0 Intensity)
- TRIP13: (group enriched, 8077106.5 Intensity)
- BRIP1: (cell type enriched, 231870.4 Intensity)
- MCMBP: (cell type enhanced, 18407953.6 Intensity)
- CYRIA: (group enriched, 6031108.1 Intensity)
- IFI44: (group enriched, 117550.8 Intensity)
- LRAT: (cell type enriched, 628293.9 Intensity)
- ERCC6L: (group enriched, 619268.7 Intensity)
- BOD1: (cell type enriched, 79656.8 Intensity)
- SMAD4: (cell type enhanced, 7055256.0 Intensity)
- CYP11A1: (cell type enriched, 9122432.0 Intensity)
- FKBP14: (group enriched, 12897.4 Intensity)
- CHML: (group enriched, 629864.7 Intensity)
- POLE4: (cell type enriched, 28664111.9 Intensity)
- CENPN: (group enriched, 123544.3 Intensity)
- NUDT11: (group enriched, 467560.7 Intensity)
- IGLV5-45: (cell type enhanced, 664951.1 Intensity)
- ISY1: (cell type enhanced, 2771115.4 Intensity)
- STAR: (group enriched, 194319.2 Intensity)
- SIMC1: (group enriched, 270045.3 Intensity)
- C2CD3: (group enriched, 833880.3 Intensity)
- TXNDC12: (cell type enhanced, 21561702.9 Intensity)
- MEGF8: (group enriched, 769801.1 Intensity)
- NOC3L: (cell type enhanced, 5243659.0 Intensity)
- P3H2 (prolyl 3-hydroxylase 2): (cell type enriched, 3382996.5 Intensity)
- IRS1: (cell type enriched, 3039924.9 Intensity)
- MACROH2A2: (cell type enhanced, 116030881.9 Intensity)
- CLTCL1 (clathrin heavy chain like 1): (group enriched, 177279.0 Intensity)
- B4GALT4 (beta-1,4-galactosyltransferase 4): (group enriched, 651587.3 Intensity)
- IGHV3-72: (cell type enhanced, 258268.9 Intensity)
- TCF12 (transcription factor 12): (group enriched, 159073.4 Intensity)
- CCDC86 (coiled-coil domain containing 86): (group enriched, 825636.0 Intensity)
- GEMIN8: (group enriched, 363943.4 Intensity)
- FANCB: (cell type enriched, 16775.8 Intensity)
- C8orf33: (cell type enhanced, 584752.6 Intensity)
- SCAF4 (SR-related CTD associated factor 4): (cell type enhanced, 8855604.3 Intensity)
- GTF3C3: (cell type enhanced, 9513444.3 Intensity)
- ELF2 (E74 like ETS transcription factor 2): (group enriched, 104079.6 Intensity)
- ZNF48: (cell type enhanced, 57518.7 Intensity)
- CRTAP: (cell type enhanced, 11828963.4 Intensity)
- ZNF445: (group enriched, 747704.4 Intensity)
- FIZ1: (group enriched, 244187.8 Intensity)
- TBP: (cell type enhanced, 2185484.6 Intensity)
- IVNS1ABP: (cell type enhanced, 5037671.7 Intensity)
- ZNF66: (cell type enriched, 87954.8 Intensity)
- WNK3: (cell type enhanced, 1324606.6 Intensity)
- RBIS: (cell type enriched, 103536.5 Intensity)
- SERPINH1: (cell type enhanced, 318617262.1 Intensity)
- C1orf35: (cell type enhanced, 2529775.9 Intensity)
- DOT1L: (cell type enriched, 15925.2 Intensity)
- GEN1: (cell type enriched, 129931.6 Intensity)
- CDC25C (cell division cycle 25C): (cell type enriched, 152391.3 Intensity)
- H2BC5: (group enriched, 486641482.9 Intensity)
- MAPKAP1: (cell type enhanced, 3372705.4 Intensity)
- CIZ1 (CDKN1A interacting zinc finger protein 1): (cell type enhanced, 6005509.8 Intensity)
- ZNF114: (cell type enriched, 116902.0 Intensity)
- MGRN1: (group enriched, 419601.3 Intensity)
- CWC27: (cell type enhanced, 3340883.6 Intensity)
- ZNF160: (cell type enriched, 162841.5 Intensity)
- RABEPK: (cell type enhanced, 434566.8 Intensity)
- TP53BP1: (group enriched, 45451932.1 Intensity)
- TRDMT1: (cell type enriched, 25600.7 Intensity)
- RPP40: (cell type enriched, 102561.7 Intensity)
- E2F6: (group enriched, 18245.3 Intensity)
- RBP1: (cell type enhanced, 498246215.4 Intensity)
- CPN1: (cell type enhanced, 2252271.6 Intensity)
- PRAME: (cell type enriched, 633212.5 Intensity)
- TIPIN: (group enriched, 146359.1 Intensity)
- PTS: (cell type enhanced, 200622.4 Intensity)
- ZBED3: (group enriched, 276509.6 Intensity)
- CKAP2: (cell type enriched, 2293329.6 Intensity)
- PCYT1B (phosphate cytidylyltransferase 1B, choline): (group enriched, 252184.7 Intensity)
- CRAMP1: (cell type enhanced, 77963.8 Intensity)
- INHA: (cell type enriched, 8165616.4 Intensity)
- ARHGEF16: (cell type enhanced, 101847505.9 Intensity)
- PDE6A (phosphodiesterase 6A): (cell type enriched, 69316.3 Intensity)
- CDC7: (cell type enriched, 507874.1 Intensity)
- MCM4: (group enriched, 59899345.6 Intensity)
- AKAP7: (cell type enhanced, 431231.6 Intensity)
- LACC1: (cell type enhanced, 825727.9 Intensity)
- WRN: (group enriched, 368882.3 Intensity)
- PAK4: (cell type enhanced, 12609974.6 Intensity)
- ZSCAN25: (cell type enriched, 771800.4 Intensity)
- RAD51AP1: (cell type enriched, 2086827.5 Intensity)
- DCAF4: (group enriched, 5866.0 Intensity)
- PLOD2: (cell type enhanced, 1767032.8 Intensity)
- CRYGD (crystallin gamma D): (group enriched, 1208479.2 Intensity)
- SENP2: (group enriched, 167808.7 Intensity)
- R3HDM1: (group enriched, 77290.8 Intensity)
- CHFR: (group enriched, 61967.2 Intensity)
- FOXL2: (group enriched, 4252137.1 Intensity)
- PLEKHG4B: (group enriched, 33830.7 Intensity)
- PAXIP1: (cell type enhanced, 277897.7 Intensity)
- USP48: (group enriched, 25646664.4 Intensity)
- GSTCD: (cell type enhanced, 373660.6 Intensity)
- ZNF205: (cell type enriched, 4109053.0 Intensity)
- JMJD1C: (group enriched, 155745.8 Intensity)
- MTCL2: (cell type enhanced, 8747150.4 Intensity)
- ZNF354A: (cell type enriched, 5101.1 Intensity)
- SINHCAF: (group enriched, 1137049.4 Intensity)
- ZNF32: (group enriched, 91407.6 Intensity)
- KNOP1: (cell type enhanced, 746089.4 Intensity)
- DNAJB9: (group enriched, 67768.9 Intensity)
- DNAAF9: (cell type enhanced, 709348.5 Intensity)
- NEIL1: (group enriched, 848423.6 Intensity)
- SGO1: (cell type enriched, 2657.5 Intensity)
- SREK1: (cell type enhanced, 22552051.9 Intensity)
- BARD1: (group enriched, 105060.4 Intensity)
- MEX3D: (cell type enriched, 440276.1 Intensity)
- POLR3F: (cell type enhanced, 2187285.3 Intensity)
- PMS1: (group enriched, 738122.9 Intensity)
- MKI67: (group enriched, 11764827.1 Intensity)
- POLD3: (cell type enhanced, 1751607.9 Intensity)
- ZBTB9: (cell type enriched, 114975.9 Intensity)
- UCK2: (cell type enhanced, 1905429.7 Intensity)
- CDCA8: (cell type enriched, 111786.7 Intensity)
- FSAF1: (cell type enhanced, 504392.0 Intensity)
- CHD6: (group enriched, 534473.7 Intensity)
- METTL18: (cell type enriched, 2702454.8 Intensity)
- STMN1: (group enriched, 179799907.2 Intensity)
- PHOSPHO2: (cell type enriched, 1482978.3 Intensity)
- SREBF1: (group enriched, 25883.7 Intensity)
- DENND2B: (cell type enhanced, 2097482.9 Intensity)
- ADISSP: (cell type enhanced, 1926847.4 Intensity)
- PRMT3: (cell type enhanced, 586528.8 Intensity)
- FES: (group enriched, 14931439.6 Intensity)
- TMEM8B: (group enriched, 135117.1 Intensity)
- HMGB3: (cell type enhanced, 13276264.8 Intensity)
- DHX57: (cell type enhanced, 10715709.7 Intensity)
- FAM78A: (cell type enriched, 1051867.7 Intensity)
- CENPH: (group enriched, 1524041.6 Intensity)
- ARSK: (cell type enhanced, 64876.7 Intensity)
- HEG1: (group enriched, 977612.4 Intensity)
- GATA4 (GATA binding protein 4): (cell type enriched, 10109990.2 Intensity)
- BRWD3: (cell type enriched, 29994.8 Intensity)
- WNT6: (cell type enriched, 589400.2 Intensity)
- ZNF362: (group enriched, 23371.4 Intensity)
- TMEM98: (cell type enhanced, 14883.1 Intensity)
- GRAMD1A: (cell type enhanced, 161218.8 Intensity)
- PCGF6: (cell type enriched, 158600.5 Intensity)
- PHF21A: (group enriched, 144100.5 Intensity)
- ZSCAN2: (cell type enriched, 5888.6 Intensity)
- ULBP3: (cell type enriched, 150634.2 Intensity)
- ZNF273: (group enriched, 6645.1 Intensity)
- JPT1: (cell type enhanced, 2286149.3 Intensity)
- MMP15: (cell type enhanced, 1762131.4 Intensity)
- OIP5: (cell type enriched, 362032.8 Intensity)
- CCDC85B: (group enriched, 2195488.0 Intensity)
- ASPM: (cell type enriched, 468978.6 Intensity)
- GALNT18: (group enriched, 649444.2 Intensity)
- CDK10: (cell type enhanced, 259840.9 Intensity)
- SMN2: (cell type enriched, 6761970.2 Intensity)
- ZNRF1: (group enriched, 888269.1 Intensity)
- ZNF737: (cell type enriched, 187965.9 Intensity)
- NR2C1: (group enriched, 242182.0 Intensity)
- TRIM24: (cell type enhanced, 5234107.8 Intensity)
- IHH: (group enriched, 119360.9 Intensity)
- ZNF609: (cell type enhanced, 123739.1 Intensity)
- TLE1 (TLE family member 1, transcriptional corepressor): (cell type enhanced, 864353.2 Intensity)
- ZNF667: (group enriched, 910845.0 Intensity)
- EIF3C: (cell type enhanced, 142788.1 Intensity)
- ARL14EPL: (cell type enriched, 5668787.3 Intensity)
- MIS18BP1: (cell type enriched, 20672.3 Intensity)
- PDZD2 (PDZ domain containing 2): (cell type enhanced, 2411582.9 Intensity)
- CDC45: (group enriched, 320272.5 Intensity)
- FHDC1: (group enriched, 663816.6 Intensity)
- ZNF525: (cell type enriched, 7363.4 Intensity)
- GTF2H1: (group enriched, 611410.9 Intensity)
- SETD5: (cell type enriched, 28499.7 Intensity)
- GPALPP1 (GPALPP motifs containing 1): (cell type enhanced, 1921679.8 Intensity)
- NCAPD3: (group enriched, 424579.8 Intensity)
- ZBTB14: (group enriched, 154768.2 Intensity)
- JADE1: (group enriched, 60257.1 Intensity)
- YAF2: (group enriched, 128389.6 Intensity)
- SKA3: (group enriched, 191606.1 Intensity)
- ITPKB: (cell type enhanced, 1566521.8 Intensity)
- HAUS3: (cell type enhanced, 9424721.4 Intensity)
- HSD3B2: (cell type enriched, 4132.8 Intensity)
- ZNF250: (cell type enriched, 96001.4 Intensity)
- PWWP3A (PWWP domain containing 3A, DNA repair factor): (group enriched, 6031511.3 Intensity)
- ADCK2 (aarF domain containing kinase 2): (group enriched, 7458.1 Intensity)
- BRD9: (cell type enhanced, 765473.1 Intensity)
- TNXB: (cell type enhanced, 285646800.8 Intensity)
- ZNF430 (zinc finger protein 430): (cell type enriched, 88822.5 Intensity)
- FOXO1: (group enriched, 198593.1 Intensity)
- LRRC42: (cell type enriched, 118169.5 Intensity)
- ARMCX4: (group enriched, 364322.2 Intensity)
- CASP6: (cell type enhanced, 13839263.5 Intensity)
- SPIN1: (cell type enhanced, 3759575.7 Intensity)
- SUPT3H: (group enriched, 59501.2 Intensity)
- PIAS2: (cell type enhanced, 1657205.6 Intensity)
- GPN2 (GPN-loop GTPase 2): (group enriched, 7406.6 Intensity)
- E2F7: (cell type enriched, 70713.1 Intensity)

Gene class: Elevated expression in Granulosa cells (cell type (protein))
